Transcription factor: ALX4 (ALX homeobox 4)
Species: Homo sapiens
Database: ChEA3 tissue library, adipose
Content: genes co-expressed with the factor in samples of this tissue

Co-expressed genes (300):
CBX2 MAGEC2 MAGEA12 MAGEA6 STMN3 GAGE12F GAGE12G MAGEA3 IGHVII-44-2 GAGE12C GAGE12D PRAME GAGE2A PAGE1 CT45A10 MCIDAS CSAG1 TYRP1 FAM133A MAGEA1 MAGEA11 GAGE2E PASD1 GAGE13 MAGEA2B
MEIOB RP11-402P6.12 MGAT5B DSCR4 MAGEA10 CT83 NPBWR1 CYP2S1 CT45A1 CSAG2 IGHV7-40 EN2 CTD-2134P3.2 CT45A5 LZTS1 MRPL45P1 CIMIP2C SAGE1 TUFMP1 CSAG4 MAGEA2 SPANXD MAGEC1 LHX1 TPTE
TSPY5P MDK VENTXP5 COLEC10 DSCR8 SPANXB1 CD44 CYP26A1 NEFH PDZD4 FOXR2 EEF1A2 CT45A3 HOMER2P1 KRT81 NKX2-4 GAGE12J HS6ST3 RP11-215A19.2 TP53TG3C NKX2-6 NR1H4 SPANXC GAGE1 DRD2
RP11-167P23.2 CH17-53B9.2 IGHVII-33-1 ZNF853 PIEZO2 L1CAM SLC27A6 ENPP7 TSPAN18 SPANXA1 SPANXA2 SEPTIN4 RXFP3 RP11-570J4.1 TRPA1 IGHVIII-38-1 PRDM13 TEX13C GBX1 RP11-114H23.3 COX6CP13 HPCAL1 HTR7 GAGE10 TDRD9
TMEM82 AC133551.1 NPTX1 FBXL21P GTSF1 DLK1 C1QL1 HOXC13 KRT86 TGM2 NLRP4 WNT6 MAGEA5P PKM TUBA3C OOEP SSX6P CCNJL SLC25A24P2 RHOBTB3 CACNG6 UGT3A2 CFHR4 DNER JUP
FAM8A2P EXOC3L2 MAP7D2 AFAP1L2 QRFPR IGSF3 PLEKHG4B DHDH IGHV3-36 SFRP1 ACY3 HSP90AB1 AC103563.3 H1-0 CXorf49 CXorf49B DGAT2L7P RP11-341D18.2 TOX2 DUX4L35 RPRML ITGA3 IGHV3-47 CELSR1 TFAP2A
VANGL2 PPM1E RP11-540B6.3 TNFSF11 GABRA2 ADGRE1 GZMM ESX1 MCM7 FTLP12 NF1P10 RASD2 REPIN1 CT47A7 TUBB RP11-408E5.4 AF186192.5 HLA-A XAGE1A STRA6 RP1-273G13.2 LYPD6B SYNGR1 AC103563.4 ST6GALNAC2
GAPDHP14 ENG RP11-462H3.2 GBX2 IL27RA C1QL4 TNK1 CDC25B NPY TAS2R38 B3GNT3 BCAM HS6ST2 NECTIN1 NXF2 PKN3 AC005336.5 NEUROG2 NRM IGHV3-41 RP11-313M3.1 IGHV3-38 CFAP77 OR52E6 ARL14EPL
FZD9 DLX4 CEACAM18 GDF1 F7 LTK CT55 SH3KBP1 NBPF6 ETV4 GIPC3 BAGE5 CLEC14A CSAG3 CPNE2 XAGE3 RP11-811I15.1 GPRC5C RP11-540B6.2 ADRA1D MIA AC006987.6 C20orf96 GPR19 FAM167B
AVPR2 PLAAT4 CYB5B BRME1 ELOVL2 DUX4L27 KIF20A SULF2 C2CD4C RGL2 EPHB4 CCAR2 WNT11 CH17-60O17.1 HTR2C ENO1 FAM169A KLF14 DUSP15 RNF145 RCAN2 ECE1 RPS6P8 SCN4B ABCC4
NHERF2 GJA4 FAM241B CHST13 SOWAHA ESAM HIP1 C4B_2 RMI2 ZBTB46 EXOC3L1 EFNB1 WARS1 HSPA12B RALY TCF15 GPRC5B FLNA DCST2 COX4I2 RASIP1 PTPRN2 CTD-2545M3.6 ITPRIPL1 DCHS1
KRT8P7 EFNB3 YBX2 F12 MED22 ARAP3 NFYAP1 TMEM109 CCM2L ITGA2 AHCYP8 SIPA1L2 CMTM8 FAM43B MAJIN SCARF1 EPOR RP11-864I4.1 RXRA FOXRED2 KIF26A TINAGL1 CDH13 AC255361.1 FLOT1
